SNORD3B-2 (Homo sapiens): relations recorded in curated interaction databases

SNORD3B-2 interacts with TRIM25 (BioGRID) [PMID 29117863].